Organism: Drosophila melanogaster
Source: FlyEnrichr library GO Biological Process GeneRIF Predicted zscore
Set type: genes predicted for the term from their co-expression with genes already linked to it

Genes (9):
Chro nito pzg Caf1-55 CoRest Prp40 BubR1 egg asl

Gene set: protein localization to nuclear inner membrane (GO:0036228)
